PFOCR Pathways 2023
Organism: Homo sapiens
Source: Enrichr
Each entry lists genes read from a pathway figure of a published paper.

IL1A, MYD88, TRAF6, IRAK4, TRAF2 (PMC7564842 F1)
POLB, RAD51, PNKP, BRCA1, BRCA2 (PMC6801086 F8)
EBP, C7, KLHL27, LTA, DHCR7 (PMC7527140 F2)
ASS1, LDHA, HMGCS2, ALDH1A1, ARG2, CTH, ASPA, PCK1 (PMC7472444 F5)
SMAD3, SMAD2, TAFAZZIN, STAT3, MST1, FOXP3 (PMC7804279 F3)
GSK3B, IRS1, AKT2, PTEN, CD36 (PMC7849055 F5)
ATM, PTEN, TSC2, ULK1, DEPTOR, MTOR, ATG13 (PMC5116470 F1)
CCR2, TF, CD40, TNFRSF12A, CXCR4, TRF, TNFRSF14, CCR3 (PMC7423897 F3)
IRS1, PLK3, PLP2, PTEN, IGF1, PDK1 (PMC6997227 F2)
GSK3B, TRAF6, TFF1, MMP9, IL17B (PMC7186465 F1)
STAT3, ELMO1, SIRPA, LILRB1, APOE, CD47, CD24 (PMC7052362 F2)
CETP, IL6, APOA1, NLRP3, RAC1 (PMC5863198 F1)
CD86, CD83, CD80, KLHL27, CD1A (PMC7322393 F1)
APC, APAF1, CDK2, BCL2, MMP9, MTOR (PMC7330108 F2)
GCLC, CAT, TBK1, KEAP1, GCLM (PMC7387847 F10)
GALC, PDGFRA, MAG, MBP, SOX10 (PMC7901941 F1)
ACLY, ATF3, IDH2, ACO2, GLS, PDK1, CD36, MTOR (PMC7659517 F2)
MAK, E2F4, HRAS, EGFR, RAF1 (PMC6773241 F8)
ACE2, MYD88, CD4, TRAF6, CFTR (PMC7312818 F3)
SMAD3, SMAD2, SMAD4, LIMK2, SMAD7, TGFBR2 (PMC7763058 F1)
PGK1, PTEN, GC, ME3, MSC, EZH2 (PMC7477231 F8)
NOTCH3, NOTCH1, NOTCH2, SOST, DKK1 (PMC6699068 F1)
PSAT1, SHMT2, SHMT1, PHGDH, PSPH (PMC8002185 F1)
SMAD3, SMAD2, EGF, SMAD4, HGF, MAK, MTOR (PMC7676498 F2)
RNF43, ZNRF3, APC, LRP6, LRP5, LGR5 (PMC7956553 F2)
MMP2, CDK4, SRF, BAX, MMP9 (PMC6920859 F12)
ABR, MOS, MPI, MMP2, HIRA (PMC7875638 F4)
TGFB1, PPARA, NOX4, ADIPOR2, APPL1 (PMC7093169 F2)
DIABLO, BAX, FADD, SIRT1, BID (PMC3815439 F13)
CXCL10, CXCL8, CD4, IRF4, CXCL2, CXCL1, GATA3, CXCL3 (PMC8067156 F2)
NT5E, SOX4, SMAD2, ZEB2, DAB2, MAK, PTK6, S100A4 (PMC7540151 F3)
AHCY, CBS, DHPS, MTHFR, DHFR (PMC7731198 F4)
RNF43, PORCN, ZNRF3, APC, TLE1, LRP6, LRP5 (PMC7311976 F1)
COPS5, MUC1, IFNG, BCL3, EGFR (PMC7312739 F2)
GSK3B, CDK6, CDK4, CDK2, WNT9A, SIRT1 (PMC7595250 F2)
IL33, MIP, CBS, XBP1, BCL2, TNF, SIRT1, SIRT3 (PMC7833179 F1)
MYD88, TRAF6, IRF3, TIRAP, TRAF3, IRAK4, IRF7 (PMC7094289 F1)
AR, ACE2, SARS1, ADAM17, TMPRSS2 (PMC7372205 F2)
GLTPD2, CERS4, CERS6, SPTLC3, SGPP1 (PMC8004487 F3)
CYLD, RIPK3, TRADD, FADD, MLKL, RIPK1 (PMC8034148 F2)
